GOCC_U1_SNRNP
Mus musculus, MSigDB 2026.2.Mm, GO cellular component

U1 snRNP

Exact source: GO:0005685

Members (181):
Gm24145, Gm22656, Gm24624, Gm23518, Gm23099, Gm24977, Gm23039, Gm25699, Gm23735, Gm23303, Gm22738, Gm24725, Gm26263, Gm22866, Gm23294, Gm23738, Gm25515, Gm23928, Gm26121, Gm23000, Gm24041, Gm23435, Gm22810, Gm24251, Gm23510,
Snrpb2, Gm25587, Gm25938, Gm25481, Prpf40a, Gm24032, Gm22177, Snrpd1, Gm25513, Gm23845, Gm25682, Gm22361, Gm23850, Gm25831, Gm23838, Gm22741, Gm25514, Gm24929, Gm25308, Gm23458, Snrpd3, Gm22739, Gm22317, Gm24056, Gm23470,
Gm22809, Snrpc, Gm22220, Gm23054, Snrpe, Gm23727, Gm24030, Gm22945, Gm22978, Gm26264, Gm24152, Gm22826, Gm24038, Gm23405, Gm24622, Gm24788, Snrpf, Gm25184, Gm23497, Gm23447, Gm23540, Gm25818, Gm23796, Gm24446, Gm25730,
Gm23238, Gm25134, Gm23230, Luc7l2, Gm22979, Gm26361, Gm23741, Snrpn, Gm22847, Gm24924, Gm22054, Gm25140, Gm25489, Gm24626, Gm22658, Gm24046, Gm23021, Gm25115, Gm25589, Gm25728, Gm22456, Snrpg, Gm24621, Gm25004, Snrnp70,
Gm23509, Gm23050, Snrpd2, Gm25627, Gm24036, Gm22145, Gm23680, Gm23239, Gm23322, Gm25124, Gm22082, Gm26126, Gm24524, Gm26505, Gm22155, Gm23376, Gm24192, Gm26312, Gm22513, Gm26046, Gm23980, Gm24004, Gm25260, Gm23240, Luc7l,
Gm26057, Gm25650, Luc7l3, Gm25926, Gm22126, Gm23511, Gm23330, Gm22868, Gm26110, Gm22283, Gm23467, Gm25130, Gm23485, Gm24409, Gm25005, Snrpa, Gm23464, Gm24671, Gm24136, Prpf39, Gm22043, Snrpb, Gm25721, Gm23895, Gm23692,
Gm23101, Gm24291, Gm25201, Gm25189, Gm25630, Gm22350, Gm25581, Gm23040, Prpf40b, Gm24405, Gm23737, Gm26150, Gm24691, Gm22507, Gm24547, Gm25421, Gm24526, Gm25411, Gm23686, Gm23100, Gm22042, Gm25796, Gm22248, Gm25704, Gm26244,
Gm26146, Gm25280, Gm23249, Gm26442, Gm23972, Gm24200
